# kinesin complex

Organism: Drosophila melanogaster
Source: Gene Ontology annotations
Aspect: cellular component
Evidence codes: IBA biological aspect of ancestor; IDA direct assay; IEA electronic annotation; IPI physical interaction; ISS sequence or structural similarity; TAS traceable author statement

Any complex that includes a dimer of molecules from the kinesin superfamily, a group of related proteins that contain an extended region of predicted alpha-helical coiled coil in the main chain that likely produces dimerization. The native complexes of several kinesin family members have also been shown to contain additional peptides, often designated light chains as all of the noncatalytic subunits that are currently known are smaller than the chain that contains the motor unit. Kinesin complexes generally possess a force-generating enzymatic activity, or motor, which converts the free energy of the gamma phosphate bond of ATP into mechanical work.

Genes annotated directly (9):
- Klp67A (Kinesin-like protein at 67A): part of, TAS PMID:9060472; IBA
- cos (costa): part of, IBA; ISS PMID:9244298
- CG10845 (uncharacterized protein): part of, ISS
- Klp61F (Kinesin-like protein at 61F): part of, IDA PMID:7787059
- Kap3 (Kinesin associated protein 3): part of, IEA
- Khc (Kinesin heavy chain): part of, IDA PMID:8095324; IBA; IEA
- Pat1 (Protein interacting with APP tail-1): part of, IPI with Khc PMID:20630947; IPI with Klc PMID:20630947
- nod (no distributive disjunction): part of, IDA PMID:2144792; IBA
- Klc (Kinesin light chain): part of, IEA

Genes annotated directly: part of, IBA (16):
- Khc-73 (Kinesin heavy chain 73)
- Kif19A (Kinesin family member 19A)
- Kif3C (Kinesin family member 3C)
- Klp10A (Kinesin-like protein at 10A)
- Klp31E (Kinesin-like protein at 31E)
- Klp54D (Kinesin-like protein at 54D)
- Klp59C (Kinesin-like protein at 59C)
- Klp59D (Kinesin-like protein at 59D)
- Klp64D (Kinesin-like protein at 64D)
- Klp68D (Kinesin-like protein at 68D)
- Klp98A (Kinesin-like protein at 98A)
- neb (nebbish)
- nudE (nudE)
- pav (pavarotti)
- sub (subito)
- unc-104 (uncoordinated-104)

Identifier: GO:0005871
Parent terms: is a microtubule associated complex
Child terms with annotated genes: kinesin II complex (1)
